Organism: Homo sapiens
Source: Harmonizome dataset GWASdb SNP-Phenotype Associations
Set type: phenotype
Association: gene-phenotype associations by manual GWAS curation
Measurement: genetic association by data aggregation from genome-wide association and other genetic association studies

Genes (30):
- MYRF (myelin regulatory factor)
- FADS1 (fatty acid desaturase 1)
- FADS2 (fatty acid desaturase 2)
- SPARC (secreted protein acidic and cysteine rich)
- ELOVL2 (ELOVL fatty acid elongase 2)
- GRIK2 (glutamate ionotropic receptor kainate type subunit 2)
- SETBP1 (SET binding protein 1)
- HRH4 (histamine receptor H4)
- RAB3IL1 (RAB3A interacting protein like 1)
- CSMD1 (CUB and Sushi multiple domains 1)
- KIF26B (kinesin family member 26B)
- MAP7 (microtubule associated protein 7)
- PRR11 (proline rich 11)
- RSPO3 (R-spondin 3)
- ADRA1A (adrenoceptor alpha 1A)
- ST3GAL1 (ST3 beta-galactoside alpha-2,3-sialyltransferase 1)
- NAV2 (neuron navigator 2)
- TMEM132D (transmembrane protein 132D)
- MACROD2 (mono-ADP ribosylhydrolase 2)
- CCDC6 (coiled-coil domain containing 6)
- QSOX1 (quiescin sulfhydryl oxidase 1)
- BAALC (BAALC binder of MAP3K1 and KLF4)
- SLIT2 (slit guidance ligand 2)
- PRKN (parkin RBR E3 ubiquitin protein ligase)
- PDE3A (phosphodiesterase 3A)
- ANKS1A (ankyrin repeat and sterile alpha motif domain containing 1A)
- PDXDC1 (pyridoxal dependent decarboxylase domain containing 1)
- ZNF626 (zinc finger protein 626)
- NPAS3 (neuronal PAS domain protein 3)
- N4BP2 (NEDD4 binding protein 2)

Gene list: abnormality of fatty-acid metabolism
An abnormality of fatty acid metabolism. (Human Phenotype Ontology, HP_0004359)
Link: http://jjwanglab.org/gwasdb/gwasdb2/gwasdb2/go_trait/HP:0004359
